Transcription factor: ZNF184 (zinc finger protein 184)
Species: Homo sapiens
Database: ChEA3 tissue library, upper GI
Content: genes co-expressed with the factor in samples of this tissue

Co-expressed genes (300):
RP11-543E8.2 OPRL1 MSTN HMGB3P22 RP5-837I24.5 RP11-79P5.10 HPR FFAR1 AC012066.1 GOLGA8VP CWC25 OR8B1P TMA7 ANKRD31 RP11-446P9.1 SMIM45 RPL12P1 RP11-366M4.11 NOP56P3 CTD-2515H24.1 HMGB1P24 FUCA2 PARP4P2 RP11-941H19.1 KRT8P30
PLIN1 RP11-566K19.8 RP11-494K3.2 RARRES2 RP11-33B1.1 NEO1 AC243756.1 CTA-85E5.6 NANOGNBP3 BBS12 AP4B1 RP11-366I13.3 ELL3 ACSM6 ZCCHC7 KYAT1 SYT15 HMGB1P28 DNMT1 NEURL2 EEF1A1P12 RP11-621K7.1 RPL5P9 RPS12P21 AMOT
RP11-114H23.3 PANX2 HNRNPA3P9 RP11-57C13.5 RPL12P42 MS4A15 ZKSCAN5 HSD17B7 RPL18AP8 ANAPC5 ZBTB34 MTND4P30 PPP1R21 C4orf46 TGDS FAM117B ACOT1 FBXL4 GNB5 PPIAL4E HELLS RPL12P2 RP11-3K24.1 ST8SIA4 MIDN
DACH2 ZNF876P CYB5R1 POU3F4 TRAPPC6A CCDC22 PLPPR5 SSBP4 HSD17B14 TARBP1 MAGEL2 MFSD6L POLR1H KB-1907C4.2 SNRPCP11 SNRPCP10 CTD-2108O9.4 AC009237.11 VRK1 RPL3P1 FTLP3 BCLAF1P2 PPIAP23 THPO ADAMTSL1
AC068533.7 LEO1 PKN2 FAM43B TUBB3P1 DDT H2AZP4 MED8 AF186192.5 ZNF735 RP1-140J1.4 RP1-308E4.1 COX6B1P4 APELA PHF1 GGH KLHL13 DDB2 GAGE12E SETP6 RAB39A RPS12P24 RPL23AP38 CTD-2248H3.1 SLC16A4
DTNBP1 RPL23AP75 ZDHHC6 TIMM23B MTND4LP5 RPL5P35 MAEL COL21A1 PEX11G SLC25A28 NHS MN1 RPL36AP13 ATG10 RP1-181J22.1 AC159540.14 GRP IARS2P1 UCHL5 PPIAL4D EXOC6 RP11-364B6.2 RPL12P8 RP11-267J23.4 ZC2HC1A
MTND2P29 FOLH1B G0S2 RP11-309L24.6 LINGO3 HMGCLL1 SLC25A40 RP11-844P9.2 YKT6 RP1-223H12.5 LYSMD1 PHKA2 EIF2B3 RP11-111A24.2 ANKRD7 CENPIP1 RP11-143E21.1 TMSB10P1 PTMAP3 TGIF1P1 FMOD SOX8 CTD-2179L22.1 CHSY1 C8orf44
HSPE1P13 FO538757.1 NIFKP6 CXXC1P1 AC005488.11 TBK1 RP11-927P21.12 ZNF114 FBXL13 ZNF574 TTC4 ABCC11 ARMCX4 AC073072.1 MSANTD1 LPAR6 RP13-279N23.2 RPS4XP19 KAT14 CTD-2206N4.4 KMT5C FABP5P3 ZNF587B NKAIN2 RP11-651P23.2
AGTR2 PLAG1 RPL12P20 RP11-209M4.1 BOLL FMNL3 PARP1P1 FTCD NAA10 GBA1LP LRRC55 RP11-398A8.1 NELL1 ARX KCNMB2 RPL24 WDR89 TEX264 PCDHB12 NUDT6 DRD2 MBD3 NFATC4 COL9A1 ERVMER34-1
CPNE6 ZNF286A ZNF775 COL6A5 POM121L9P ZNF704 SPRN MGAT4EP ACSL6 KRT10-AS1 RP11-157K17.5 AC079922.2 RP11-161H23.8 TRAPPC5 PGM5P2 PTPN4 AADAT TCEA1P4 CTD-2021A8.3 PLEKHM1P1 FAM133DP OTUD4P1 YIPF1 ZFP82 CCSER2
GLCCI1 TAFA5 POGZ ZNF843 ERP44 GSTCD LSM2 NCKAP5 RNF7 IL12RB2 ZNG1F ZNF583 SLX4 ZNF432 RPL3P10 RPS3AP49 KCNH5 TMEM116 PARP16 SEPTIN14P19 BTF3 TAFAZZIN IP6K2 CPNE8 RP11-9D8.1
STXBP1 DDX41 AP3M2 OGFOD1 TMSB15A ANKRA2 RP11-305M3.2 LINC00265-2P TMEM109 AC074367.1 GPR35 CLDN11 RPL26 RPL29P3 LRFN2 PDE6B RPSAP52 AC013474.4 RPP30 SAAL1 CEP95 BOLA3 MORN1 NTF3 RPL5P26
